Organism: Mus musculus
Source: Rat Genome Database disease ontology annotations
Evidence codes: IMP mutant phenotype; ISO sequence orthology

Genes annotated directly (2):
- Itgb3 (integrin beta 3): IMP PMID:15886525
- Mki67 (antigen identified by monoclonal antibody Ki 67): ISO PMID:21795350

Further genes annotated to more specific terms (9):
- H2-Eb1 (histocompatibility 2, class II antigen E beta)
- Il33 (interleukin 33)
- Cd163 (CD163 antigen)
- Il2ra (interleukin 2 receptor, alpha chain)
- Apoc3 (apolipoprotein C-III)
- Ifng (interferon gamma)
- Foxp3 (forkhead box P3)
- Il1rl1 (interleukin 1 receptor-like 1)
- Alb (albumin)

Disease: Hantavirus Infections
Infections with viruses of the genus HANTAVIRUS. This is associated with at least four clinical syndromes: HEMORRHAGIC FEVER WITH RENAL SYNDROME caused by viruses of the Hantaan group; a milder form of HFRS caused by SEOUL VIRUS; nephropathia epidemica caused by PUUMALA VIRUS; and HANTAVIRUS PULMONARY SYNDROME caused by SIN NOMBRE VIRUS.
Identifier: DOID:9007533
Synonyms: Hantavirus Infection; Hantavirus infectious disease
Parent terms: is a Bunyaviridae Infections
Child terms with annotated genes: Hantavirus hemorrhagic fever with renal syndrome (10)
